microRNA set: COG3
Species: Homo sapiens
Database: miEAA, miRTarBase mature

microRNAs (4):
hsa-miR-335-5p, hsa-miR-32-5p, hsa-miR-92b-3p, hsa-miR-92a-3p
